retina
Mus musculus, Enrichr library Mouse Gene Atlas

Set type: genes expressed above or below average in a tissue or tissue sample
Resource: http://biogps.org/downloads/

Genes (659):
Tbc1d32, Cplx4, Fbxl5, Ptbp2, Nufip2, Srrm4, Crxos, Rs1, Cycs, Dmd, Rps15a, Aipl1, Rpgr, 2900016J10Rik, Agtpbp1, Grtp1, Trip4, Nlk, Zfp286, 5330422M15Rik, Klf12, LOC100503807, Zfp454, Cspp1, B930036G03Rik,
Smim20, Las1l, Hnrnpd, Ccnt2, Synj2bp, Ppargc1b, Ro60, Clock, Vwc2l, Smug1, Pcdhb11, Bnip2, Klhl15, Gtf2ird1, Zmat4, Iftap, Taf3, 5730405A17Rik, Kcna5, LOC100502624, Cabp5, 2900040J22Rik, Abca5, Luc7l3, 4632432E15Rik,
Zfp462, Nol4l, Cilk1, Hcn3, 9330109K16Rik, Galnt13, Gnb5, Mpp4, Ankrd12, Tbc1d24, Pla2r1, 2900019E01Rik, Cngb3, Zfp37, Crx, Dlg4, Elmod2, Spc25, AI448984, Prkd1, Cacna1h, Zfp879, Klhl18, Cep112, 2610005L07Rik,
Smarcal1, Zfp563, Irx6, 6430500C12Rik, Ipmk, Zfp334, Epb41l2, Hif1a, Socs7, Senp6, Pde12, Gdpd5, Anapc11, Abcg4, Ttyh1, 4831440E17Rik, Slc4a7, Cpeb3, A930006A01Rik, Atxn10, C79946, Zfp937, AW125324, Vsx1, Agap1,
Nrl, Tfap2b, 6030427F01Rik, Snhg14, Vldlr, 2810037O22Rik, Adgrv1, Tmem201, Ntng2, 2310068G24Rik, Faxc, Crocc, Vma21, Ppip5k1, 9530020I12Rik, Ccdc177, BC026513, Ccdc166, Ttc3, Fmn2, Trim2, Atg2b, Lgalsl, 6720407P12Rik, Cnga1,
Vax2os, 4933406J10Rik, Tmem215, Ttll11, Gngt1, Nxnl1, A930001A20Rik, Agpat3, Pou4f2, Zcchc14, Brd8, Ebpl, 4632404H12Rik, Stard7, Rnf20, Mkln1, Gm15535, Rufy3, Fyco1, Herc3, Fstl5, Tia1, Gm44196, 4930539J05Rik, Pik3ca, Pcdhb15,
Ssbp2, Sox4, Xiap, Slc1a2, Nhlh1, Hes5, Pitpnm1, Otud7b, Nyx, Hexim2, Pde6h, Zfp2, Mab21l1, Gm2137, A230107N01Rik, Igsf9, 4632415L05Rik, Armc9, Agpat5, Rab39b, Ankrd33b, Gm6860, Nxnl2, Mbd5, Amigo2,
Ap2b1, Esrrg, Cep164, Cep290, Glra2, Otor, 6720403M19RIK, Nup133, Zfp329, Ttc19, Akain1, Trim23, Pak3, Camsap1, Slitrk2, Samd11, Zranb1, Rorb, Usp33, 2810049E08Rik, Dop1a, Trio, Tulp1, Mgarp, Fzd10os,
Prkar1a, Pcdhb9, LOC100502914, Zfp763, Cacna1a, Zhx1, Pdzd11, Skida1, 2810454H06Rik, Vapb, Suv39h2, Plekha8, Lurap1l, Gjd2os, Ssbp1, LOC100503186, Frmpd2, Cacna2d4, Abcd2, Rab10os, Lca5, AU021001, Erlec1, Dnpep, Drd4,
Gpr135, 5730552O08Rik, Lrch1, Rab3ip, Ptpn21, Lin52, 3100002H20Rik, Snapc1, Bhlhe22, Prph2, Sp4, Ubn2, Plcxd2, Hmgcll1, Camta1, Commd2, Tab3, Snx16, Zdhhc22, Gls, Rho, Ccdc191, Zfp804a, Sorcs1, Npepps,
Far1, Trim17, Opn1sw, Sebox, Eml5, Stam, Lrtm1, 8030448K23Rik, Vezt, Plch1, Acsl6, 9630001P10Rik, C230076A16Rik, Wwox, Pcmtd2, BC019943, Thsd7b, Ntng1, Zfp60, Pde6c, Frmd4b, Rab3a, 2900009J20Rik, Mdga2, AI449212,
Unc119, Urgcp, A930004D18Rik, A430105J06Rik, Gm6297, Pde6g, GM4515, Sox12, AI835735, Dixdc1, Cdip1, Uchl5, Zeb1os1, Grip1, Fam169a, AA511254, Nr1d2, Fryl, Mrps26, C130009A20Rik, Ate1, 4930563E22Rik, Hook1, Senp8, Hspa4l,
Kcnv2, Ric1, Acsl3, Pde6a, Wac, 3110005L24Rik, AW557046, 2810019C22Rik, BB187676, Zfp607b, Phf3, Elfn1, Gm9918, Fancf, Grk1, Zfr2, Atp8a2, Ppm1b, Tmtc3, Ndnf, 5330434G04Rik, Cc2d2a, Pcdh11x, Slc1a7, Hspa14,
E230016M11Rik, Paip1, Npat, Inpp4b, Ppp1r26, Rp1, Zfp593os, 4930447C04Rik, Arl13b, Msantd1, Ttc14, A130014A01Rik, 2610312I10Rik, Limch1, Zdhhc17, Braf, Lrit1, Vwc2, Stx3, Tmem86b, Plch2, Rapgef5, Crb1, Adgrl3, Ccser1,
Gnpnat1, Dhx36, Lrig2, 1700080G18Rik, Gpsm2, Ints13, Gjd2, Epha5, Dnmt3a, Ush2a, Lztfl1, Gnat1, Bbs1, Stk35, Zfp78, Shprh, Gabrr2, Nr2e3, LOC100502711, Gm5817, Pdzph1, Nfasc, Fam135a, AA914427, Madd,
Myt1, Hs3st3b1, Ebna1bp2, Rtbdn, 2610020C07Rik, Map10, Maip1, A930033H14Rik, Epb41, Ap3s2, Cxxc4, Snap91, Prdm8, 5430402O13Rik, Cplx3, 1810044D09Rik, Ranbp6, Hunk, 1700096K18Rik, A930026I22Rik, Trim9, A930005C09Rik, Bdp1, Pcdhb20, Zfp445,
Rhot1, Kcnd3, Rcvrn, Emc8, Mlec, Syn3, BC031361, Slc8a3, Sema3f, Tfg, Rax, Elac1, Ppm1a, Sp6, Lhfpl3, Esrrb, Adarb1, Sart1, 6330525I24Rik, Guca1b, Gapvd1, Zfp68, Prr12, A330023F24Rik, Arr3,
Wdr17, Crtac1, C030034I22Rik, Cand1, LOC100048701, Tob2, 4833408G04Rik, Tlcd5, Lrp2bp, Particl, Ric3, Arhgap5, Abi2, Cntn4, Cdh8, BC027072, Vax2, 2900042A17Rik, Impdh1, A030005L19Rik, Vsx2, D10Ertd761e, Qrfpr, Marchf1, Mast2,
Sgip1, Kcnb1, Sec22a, Letm2, Garem1, Ankrd33, Cyb5d2, Pcdhb12, Lrrc49, Tunar, Nhlh2, 6720462K09Rik, Purg, Zfp654, Mamld1, Zfc3h1, Gnb1, Wdr31, Ndufa12, LOC100504312, Pcdhb4, AA986695, Pou4f1, Timm10b, Pde6b,
Enox1, Pex5l, Hnrnpr, Rom1, Slc38a9, Pdc, Rdh12, Dgke, BB116930, Ss18l1, Sbf2, AA407111, Pcp2, Kdm5c, Adcy5, BC037032, AA407107, Iqck, Kcnj14, Ppm1n, A930005G22Rik, Pcdh15, Pcdhb21, Klhl1, 2900046D03Rik,
Atp2c1, Ubap1, 8030431A06RIK, Rcor3, 2810039B14Rik, Zfp882, AA986715, Bcat1, Serinc4, Gm9958, Xpo7, Ago3, Neurod4, Mir124-2hg, Mecp2, Srrm3, Tox2, Slc24a1, 8430418B16Rik, Cabp4, Fam161a, Rnf157, Ap2a2, AW492981, Ccdc126,
Pias1, 8430436C05RIK, St8sia2, Pgrmc2, Macrod2, Zfp605, A430035B10Rik, 9130004C02Rik, Rnf130, Pcdhb3, C030014A21Rik, A930025H08Rik, Stim2, Mapda, Il1rapl2, 4930466K18Rik, Myo9a, Rgs9bp, 4921509J17Rik, Kras, Opn1mw, Chrna6, H2bc18, B3galt1, Rnf207,
Sag, Lhx4, 6330563C09Rik, Ypel2, Trpc1, Tmem202, Lrit2, Fscn2, C79017, Rora, Icmt, Zfp711, Ppef2, Wdr20, 2700078F05Rik, Impg1, 3010001F23Rik, Gnat2, Chchd7, Guca1a, Bbs7, Ash1l, Slc25a27, Gpr85, B230303O12Rik,
Rpgrip1, Rp1l1, Polg2, Pcbp3, Lin7a, Map7, Mak, 4933411O13Rik, BC030499, 9530085L11Rik, Camk2d, Epm2a, Zfp385a, 4930456J16Rik, Lmln, Arhgef26, Gpatch8, Rnf144b, Uckl1, Cngb1, Nxph1, Msi2, Ppp4r1l-ps, Fhip1b, Vps37a,
AW493563, Whrn, Pfkfb2, Samd7, Rbp3, Gnaz, Lyrm9, Cers4, Msi1, Epb41l5, C630043F03Rik, Fgf9, 6030438J01, Ube4bos1, Osbp2, Tlcd3b, Spring1, Prcd, Cnot6, Arl6, Gabrr1, Ptprd, Gpr179, Ccdc47, C430049A07Rik,
LOC100503456, 9030612E09Rik, Abca4, C4bp-ps1, Usp34, Ubr3, Mpdz, Dnajb4, Snhg10, Fat3, 5033430I15Rik, DXErtd242e, Btf3l4, Plk5, A830082N09Rik, Pcdhb10, LOC100503678, Kif1b, Styx, H2ac25, A930036A04Rik, Plekha1, Gm4792, Thsd7a, Zfp949,
U2surp, Runx1t1, Rgs16, Mpp7, Sema3e, Zfyve27, C130081A10Rik, Ccdc127
